Gene set: 2Q21 1 Copy Number Variation Syndrome WP5223
Species: Homo sapiens
Database: Enrichr library WikiPathway 2023 Human
Set type: genes taking part in a curated pathway
Resource: https://www.wikipathways.org/

Genes (16):
AMER3, APC, ARHGEF4, CCDC42, CCDC74A, CDC27, FAM168B, GPR148, MZT2A, PLEKHB2, POTEE, RAC1, RHOA, STAT3, STMN2, TUBA3D
